microRNA set: ANKRD13B
Species: Homo sapiens
Database: miEAA, miRTarBase mature

microRNAs (42):
- hsa-miR-6766-5p
- hsa-miR-4525
- hsa-miR-15b-5p
- hsa-miR-5787
- hsa-miR-16-5p
- hsa-miR-5001-5p
- hsa-miR-625-5p
- hsa-miR-1275
- hsa-miR-373-3p
- hsa-miR-15a-5p
- hsa-miR-185-3p
- hsa-miR-4492
- hsa-miR-4665-5p
- hsa-miR-4728-5p
- hsa-miR-6825-5p
- hsa-miR-6089
- hsa-miR-6858-5p
- hsa-miR-6085
- hsa-miR-7111-5p
- hsa-miR-203a-3p
- hsa-miR-4472
- hsa-miR-3184-5p
- hsa-miR-92a-2-5p
- hsa-miR-4498
- hsa-miR-6785-5p
- hsa-miR-4447
- hsa-miR-505-3p
- hsa-miR-149-3p
- hsa-miR-6779-5p
- hsa-miR-762
- hsa-miR-5010-5p
- hsa-miR-4505
- hsa-miR-5698
- hsa-miR-423-5p
- hsa-miR-6813-5p
- hsa-miR-195-5p
- hsa-miR-608
- hsa-miR-4651
- hsa-miR-6870-5p
- hsa-miR-6756-5p
- hsa-miR-4723-5p
- hsa-miR-6883-5p
